Organism: Homo sapiens
Source: Enrichr library Jensen DISEASES
Set type: genes associated with a disease
Resource: http://diseases.jensenlab.org/

Genes (20):
LPCAT3 RPS2 C1S TNFSF13B FCGR2B C3W5P5 THY1 NT5C DNASE1L3 SLK C4A FCGR2A SNRNP70 EMB TLR7 TLR5 H2BC21 TNFRSF12A TLR9 MYBPH

Gene list: Nephritis
